Gene list: snake
Species: Homo sapiens
Database: Harmonizome dataset GeneRIF Biological Term Annotations
Set type: biological term
Association: gene-biological term associations from literature-supported statements describing functions of genes
Measurement: association by literature curation

Genes (10):
F10, FGF2, ITGA2, ITGA5, ITGAV, ITGB1, LYNX1, VHL, VTN, VWF
